Natural killer (NK) cells, Gland
Mus musculus, singleCellBase

Papers: Single-cell RNA-sequencing analysis of estrogenand endocrine-disrupting chemical-induced reorganization of Mouse mammary gland | Tissue-resident macrophages promote extracellular matrix homeostasis in the mammary gland stroma of nulliparous Mouse | Single-Cell RNA-seq Reveals Obesity-Induced Alterations in the Brca1-Mutated Mammary Gland Microenvironment
Tissue: Gland

Markers, PMID 31701034 (1):
- Klrb1c (killer cell lectin-like receptor subfamily B member 1C)

Markers, PMID 32479261 (2):
Ncr1, Nkg7

Markers, PMID 32785175 (2):
- Gzma (granzyme A)
- Nkg7 (natural killer cell group 7 sequence)
